# ADP-ribose diphosphatase activity

Organism: Candida albicans SC5314
Source: Gene Ontology annotations
Aspect: molecular function
Evidence codes: IBA biological aspect of ancestor

Catalysis of the reaction: ADP-ribose + H2O = AMP + D-ribose 5-phosphate.

Genes annotated directly (1):
- YSA1 (ADP-ribose diphosphatase): enables, IBA

Identifier: GO:0047631
Synonyms: adenosine diphosphoribose pyrophosphatase activity; ADPR-PPase activity
Parent terms: is a pyrophosphatase activity
